Organism: Mus musculus (genes given as human orthologs)
Source: Harmonizome dataset MPO Gene-Phenotype Associations
Set type: phenotype
Association: gene-phenotype associations from phenotyping studies of knockout mice
Measurement: association by various assays depending on phenotype

Genes (9):
IL17RB, IL17RA, IL13, MEFV, CISH, NFIL3, FBN1, IL25, IL23R

Set: abnormal interleukin-9 secretion
anomaly in the production or release of a multifunctional cytokine secreted by primarily by activated TH2 cells that may play a role as a regulator of allergic inflammation, and has been shown to enhance the growth and differentiation of mast cells, and can act on a variety of other immune cells (Mammalian Phenotype Ontology, MP_0008710)
Link: http://www.informatics.jax.org/searches/Phat.cgi?id=MP:0008710
